Relations of Homo sapiens DDX50 in curated interaction databases, through Pathway Commons

DDX50 interacts with AATF (BioGRID) [PMID 31363146]; ADARB1 (BioGRID) [PMID 33961781]; AGO1 (IntAct/BioGRID) [PMID 17932509]; AIM2 (IntAct/BioGRID) [PMID 25665578]; ANLN (BioGRID) [PMID 31586073]; APEX1 (BioGRID) [PMID 34079125]; ARHGAP24 (BioGRID) [PMID 32203420, 36168627]; ARHGAP36 (IntAct/BioGRID) [PMID 32203420]; ARHGEF10L (BioGRID) [PMID 32203420]; ARL4D (BioGRID) [PMID 35844135]; ARMC8 (BioGRID) [PMID 29911972, 33961781]; AUH (BioGRID) [PMID 32877691]; AURKAIP1 (IntAct/BioGRID) [PMID 29568061]; AURKB (BioGRID) [PMID 31586073]; BARD1 (BioGRID) [PMID 22990118]; BIRC3 (BioGRID) [PMID 30948266]; BMI1 (IntAct) [PMID 34316702]; BRD4 (BioGRID) [PMID 31239290]; BRD7 (BioGRID) [PMID 30940648]; BTBD1 (BioGRID) [PMID 33961781]; BTBD2 (BioGRID) [PMID 33961781]; BTF3 (BioGRID) [PMID 33644029]; C1QBP (BioGRID) [PMID 32877691, 33961781]; CACTIN (BioGRID) [PMID 33961781]; CAND1 (IntAct/BioGRID) [PMID 21145461].
DDX50 interacts with CCDC8 (BioGRID) [PMID 24711643]; CD274 (BioGRID) [PMID 32941674]; CDC14B (IntAct/BioGRID) [PMID 27880917]; CDC42 (BioGRID) [PMID 31871319]; CFTR (IntAct) [PMID 36012204]; CHCHD2 (BioGRID) [PMID 33961781]; CHD3 (BioGRID) [PMID 28977666]; CHD4 (BioGRID) [PMID 28977666, 32744500]; CHMP4B (BioGRID) [PMID 31586073]; CHMP4C (BioGRID) [PMID 31586073]; CIC (BioGRID) [PMID 29844126]; CIT (BioGRID) [PMID 31586073]; CPEB1 (IntAct/BioGRID) [PMID 35140242]; CPSF6 (BioGRID) [PMID 35271311]; CTBP1 (IntAct) [PMID 31041561]; CUL3 (IntAct/BioGRID) [PMID 21145461, 35563538]; CUL4B (BioGRID) [PMID 28225217]; CUL7 (BioGRID) [PMID 24711643]; DDRGK1 (BioGRID) [PMID 32807901]; DDX21 (BioGRID) [PMID 26344197, 33961781, 35271311]; DDX23 (BioGRID) [PMID 34079125]; DDX54 (BioGRID) [PMID 33961781]; DEPDC1B (BioGRID) [PMID 32203420]; DGCR8 (BioGRID) [PMID 33961781]; DHX57 (BioGRID) [PMID 33961781].
DDX50 interacts with DHX9 (HPRD) [PMID 15034300]; DOT1L (BioGRID) [PMID 35850772]; ECT2 (BioGRID) [PMID 31586073]; EED (BioGRID) [PMID 24457600]; EIF2B1 (BioGRID) [PMID 33961781]; EIF4G1 (BioGRID) [PMID 24248602]; EP300 (BioGRID) [PMID 33742100]; ESR1 (IntAct/BioGRID) [PMID 21182205, 31527615]; ESR2 (IntAct) [PMID 21182203]; FANCD2 (BioGRID) [PMID 31180492]; FBL (IntAct/BioGRID) [PMID 29568061, 34079125]; FGF13 (BioGRID) [PMID 33961781]; FGFBP1 (BioGRID) [PMID 33961781]; FOXA1 (BioGRID) [PMID 27926873]; FXR1 (BioGRID) [PMID 29395067]; FXR2 (BioGRID) [PMID 29395067]; G3BP1 (BioGRID) [PMID 26777405]; GABRA1 (BioGRID) [PMID 36030824]; GATD3 (BioGRID) [PMID 32877691]; GID4 (BioGRID) [PMID 33961781]; GID8 (BioGRID) [PMID 33961781]; GNLY (BioGRID) [PMID 33961781]; GRSF1 (BioGRID) [PMID 32877691]; GRWD1 (BioGRID) [PMID 29991511]; GTF3C2 (IntAct/BioGRID) [PMID 28514442].
DDX50 interacts with H1-1 (BioGRID) [PMID 33961781]; H1-4 (BioGRID) [PMID 33961781]; H1-7 (BioGRID) [PMID 33961781]; H2AB2 (BioGRID) [PMID 33961781]; H2AB3 (BioGRID) [PMID 33961781]; H2AC11 (BioGRID) [PMID 33961781]; H2AC13 (BioGRID) [PMID 33961781]; H2AC15 (BioGRID) [PMID 33961781]; H2AC16 (BioGRID) [PMID 33961781]; H2AC17 (BioGRID) [PMID 33961781]; H2AC4 (BioGRID) [PMID 27248496, 33961781]; H2AC8 (BioGRID) [PMID 27248496, 33961781]; H4C1 (BioGRID) [PMID 30804502]; H4C11 (BioGRID) [PMID 30804502]; H4C12 (BioGRID) [PMID 30804502]; H4C13 (BioGRID) [PMID 30804502]; H4C14 (BioGRID) [PMID 30804502]; H4C15 (BioGRID) [PMID 30804502]; H4C16 (BioGRID) [PMID 30804502]; H4C2 (BioGRID) [PMID 30804502]; H4C3 (BioGRID) [PMID 30804502]; H4C4 (BioGRID) [PMID 30804502]; H4C5 (BioGRID) [PMID 30804502]; H4C6 (BioGRID) [PMID 30804502]; H4C8 (BioGRID) [PMID 30804502].
DDX50 interacts with H4C9 (BioGRID) [PMID 30804502]; HDGF (IntAct/BioGRID) [PMID 21907836]; HEXIM1 (BioGRID) [PMID 29845934]; HNRNPC (HPRD) [PMID 15034300]; HNRNPU (IntAct/BioGRID) [PMID 26496610]; HULC (BioGRID) [PMID 32572027]; IFI16 (IntAct/BioGRID) [PMID 25665578]; INO80B (BioGRID) [PMID 28561026]; JUN (IntAct) [PMID 25609649]; KDF1 (BioGRID) [PMID 32239614]; KIF14 (BioGRID) [PMID 31586073]; KIF20A (BioGRID) [PMID 31586073]; KIF23 (BioGRID) [PMID 31586073]; KLF4 (IntAct/BioGRID) [PMID 35140242]; KMT2E (BioGRID) [PMID 26678539]; KRAS (IntAct/BioGRID) [PMID 21988832]; KRR1 (BioGRID) [PMID 33961781]; LARP7 (BioGRID) [PMID 29845934]; LATS1 (BioGRID) [PMID 35941108]; LHX2 (IntAct/BioGRID) [PMID 35140242]; LIN28A (IntAct/BioGRID) [PMID 24778252, 33961781, 34816099]; LMNB1 (BioGRID) [PMID 34079125, 35271311]; LRRK2 (IntAct) [PMID 31046837]; LUC7L (IntAct/BioGRID) [PMID 26186194, 28514442, 33961781]; MAEA (BioGRID) [PMID 33961781].
DDX50 interacts with MAFB (BioGRID) [PMID 31822558]; MAGEB2 (BioGRID) [PMID 33961781]; MAP1LC3B (BioGRID) [PMID 33545068]; MAPRE1 (BioGRID) [PMID 35271311]; MED19 (IntAct) [PMID 15175163]; MED26 (IntAct) [PMID 15175163]; MEN1 (BioGRID) [PMID 35850772]; MEPCE (BioGRID) [PMID 29845934]; MKI67 (IntAct/BioGRID) [PMID 26949251]; MKLN1 (BioGRID) [PMID 33961781]; MNDA (IntAct/BioGRID) [PMID 25665578]; MRPL11 (BioGRID) [PMID 32877691]; MRPL58 (BioGRID) [PMID 32877691]; MRPS12 (BioGRID) [PMID 32877691]; MRRF (BioGRID) [PMID 32877691]; MTDH (IntAct/BioGRID) [PMID 34591612]; MTRFR (BioGRID) [PMID 32877691]; MYC (BioGRID) [PMID 29467282, 36424410]; MYCN (BioGRID) [PMID 35013218]; NAA40 (BioGRID) [PMID 33916271]; NCL (BioGRID) [PMID 27049334]; NEIL1 (BioGRID) [PMID 33961781]; NEK4 (IntAct/BioGRID) [PMID 25798074]; NEUROG3 (BioGRID) [PMID 33961781]; NIFK (BioGRID) [PMID 33961781, 34079125].
DDX50 interacts with NOL12 (BioGRID) [PMID 26186194]; NOP56 (BioGRID) [PMID 26344197, 34079125]; NPM1 (IntAct/BioGRID) [PMID 26496610, 33961781]; NPM3 (BioGRID) [PMID 33961781]; NR2C2 (BioGRID) [PMID 30463901]; NXF1 (BioGRID) [PMID 34133714]; OASL (IntAct/BioGRID) [PMID 30833792, 33961781]; OBSL1 (BioGRID) [PMID 24711643, 31343991]; PARP1 (BioGRID) [PMID 34079125]; PCNA (IntAct) [PMID 26030842]; PHF10 (BioGRID) [PMID 33961781]; PINX1 (IntAct) [PMID 17353931]; PLEKHA4 (BioGRID) [PMID 31091453]; PML (BioGRID) [PMID 34795231]; POLR1G (BioGRID) [PMID 34079125]; PRC1 (BioGRID) [PMID 31586073]; PRKCB (IntAct/BioGRID) [PMID 31980649]; PRKRA (BioGRID) [PMID 24778252, 33961781]; PRPF8 (HPRD) [PMID 15034300]; PTEN (BioGRID) [PMID 31685992]; PTPN1 (BioGRID) [PMID 32877691]; PUF60 (BioGRID) [PMID 34133714]; PURG (BioGRID) [PMID 33961781]; PYHIN1 (BioGRID) [PMID 28077445]; RAC1 (BioGRID) [PMID 31871319].
DDX50 interacts with RAC2 (BioGRID) [PMID 31871319]; RAC3 (BioGRID) [PMID 31871319]; RANBP10 (BioGRID) [PMID 33961781]; RANBP9 (BioGRID) [PMID 33961781, 35833506]; RARA (BioGRID) [PMID 26496610, 33961781]; RBM34 (IntAct/BioGRID) [PMID 28514442]; RBM39 (BioGRID) [PMID 28302793]; RBM4B (BioGRID) [PMID 33961781]; RC3H1 (BioGRID) [PMID 30209976]; RC3H2 (BioGRID) [PMID 30209976]; RHOA (BioGRID) [PMID 31871319]; RHOC (BioGRID) [PMID 31871319]; RHOF (BioGRID) [PMID 31871319]; RHOG (BioGRID) [PMID 31871319]; RIOK1 (BioGRID) [PMID 21081503]; RNASEH1 (BioGRID) [PMID 33961781]; RNF113A (BioGRID) [PMID 35819319]; RNF151 (BioGRID) [PMID 33961781]; RNF2 (BioGRID) [PMID 24457600]; RNF43 (BioGRID) [PMID 35676246]; RPL10 (IntAct/BioGRID) [PMID 26496610, 33961781]; RPL10A (BioGRID) [PMID 33961781]; RPL11 (BioGRID) [PMID 33961781]; RPL13 (BioGRID) [PMID 33961781]; RPL13A (BioGRID) [PMID 33961781].
DDX50 interacts with RPL17 (BioGRID) [PMID 33961781]; RPL18A (BioGRID) [PMID 33961781]; RPL19 (BioGRID) [PMID 33961781]; RPL28 (BioGRID) [PMID 33961781]; RPL3 (BioGRID) [PMID 33961781]; RPL30 (BioGRID) [PMID 33961781]; RPL31 (BioGRID) [PMID 33961781, 34079125]; RPL35 (BioGRID) [PMID 33961781]; RPL36 (BioGRID) [PMID 33961781]; RPL4 (BioGRID) [PMID 33961781]; RPL7A (BioGRID) [PMID 33961781]; RPL8 (BioGRID) [PMID 33961781]; RPLP0 (BioGRID) [PMID 33961781]; RPS10 (BioGRID) [PMID 33961781]; RPS16 (BioGRID) [PMID 33961781]; RPS19 (BioGRID) [PMID 33961781]; RPS24 (BioGRID) [PMID 34079125]; RPS6 (IntAct/BioGRID) [PMID 29568061, 33961781, 34079125]; RPS6KA1 (BioGRID) [PMID 31678930]; RPS8 (BioGRID) [PMID 33961781]; RPS9 (BioGRID) [PMID 33961781]; RRP1B (IntAct) [PMID 20926688]; RRP8 (IntAct/BioGRID) [PMID 28514442, 33961781]; RYBP (IntAct) [PMID 34316702]; SCARB2 (IntAct/BioGRID) [PMID 30833792].
DDX50 interacts with SCARNA22 (BioGRID) [PMID 22751105]; SEC61B (BioGRID) [PMID 32788342]; SIRT6 (BioGRID) [PMID 34244565]; SLC25A46 (BioGRID) [PMID 32877691]; SLFN11 (BioGRID) [PMID 33536335]; SMC5 (IntAct) [PMID 36373674]; SMNDC1 (IntAct) [PMID 17353931]; SNIP1 (BioGRID) [PMID 30404004]; SNRNP40 (BioGRID) [PMID 37689310]; SNRNP70 (BioGRID) [PMID 29802200]; SOX15 (IntAct/BioGRID) [PMID 35140242]; SOX2 (IntAct/BioGRID) [PMID 35140242]; SRPK1 (HPRD) [PMID 15034300]; SRPK2 (IntAct/BioGRID) [PMID 23602568, 26167880, 32707033, 34133714]; SRRM2 (BioGRID) [PMID 16159877]; SRSF1 (BioGRID) [PMID 33961781]; SRSF5 (BioGRID) [PMID 33961781]; SRSF6 (BioGRID) [PMID 33961781]; SRSF7 (BioGRID) [PMID 33961781]; SSRP1 (HPRD) [PMID 15034300]; ST7 (BioGRID) [PMID 29395067]; STAU1 (BioGRID) [PMID 15303970]; SURF6 (BioGRID) [PMID 33961781]; TARBP2 (BioGRID) [PMID 24778252]; TARDBP (BioGRID) [PMID 20020773].
DDX50 interacts with TFAM (BioGRID) [PMID 32877691]; TIPARP (BioGRID) [PMID 35439318]; TLX2 (IntAct/BioGRID) [PMID 35140242]; TLX3 (IntAct/BioGRID) [PMID 35140242]; TNFRSF13B (IntAct/BioGRID) [PMID 28514442, 33961781]; TOP2A (HPRD) [PMID 15034300]; TP53 (BioGRID) [PMID 32807901]; TRIM14 (BioGRID) [PMID 29053956]; TRIM67 (BioGRID) [PMID 36215168]; TSFM (BioGRID) [PMID 32877691]; UFL1 (BioGRID) [PMID 32807901]; UNKL (BioGRID) [PMID 34133714]; USP7 (BioGRID) [PMID 36243803]; WDR26 (BioGRID) [PMID 33961781]; WWP2 (BioGRID) [PMID 31048545]; XRCC6 (BioGRID) [PMID 30585729]; ZBTB2 (BioGRID) [PMID 33301849]; ZC3H10 (BioGRID) [PMID 33961781]; ZC3H18 (BioGRID) [PMID 29298432]; ZC3H3 (BioGRID) [PMID 33961781]; ZDHHC5 (IntAct) [PMID 31402609]; ZFP91 (BioGRID) [PMID 33961781]; ZNF330 (BioGRID) [PMID 34079125]; ZNF346 (BioGRID) [PMID 33961781]; ZNF524 (BioGRID) [PMID 33961781].
DDX50 interacts with ZNF574 (BioGRID) [PMID 33961781]; ZNF579 (BioGRID) [PMID 33961781]; ZNF638 (BioGRID) [PMID 33961781]; ZNF668 (BioGRID) [PMID 33961781].